GO term: protein-transporting ATPase activity
Species: Dictyostelium discoideum
Database: Gene Ontology annotations
Description: Primary active carrier-mediated transport of a protein across a membrane, driven by the hydrolysis of the diphosphate bond of inorganic pyrophosphate, ATP, or another nucleoside triphosphate. The transport protein may or may not be transiently phosphorylated, but the substrate is not phosphorylated.
Identifier: GO:0015450
Synonyms: protein translocase activity
Parent terms: is a transmembrane protein transporter activity; is a ATPase-coupled transmembrane transporter activity
Aspect: molecular function
Evidence codes: ISS sequence or structural similarity; TAS traceable author statement

Genes annotated directly (2):
- sec61a (SecY family protein): enables, ISS
- tom7 (translocase of outer mitochondrial membrane): enables, TAS PMID:15155803
